Organism: Mus musculus
Source: Gene Ontology annotations
Aspect: biological process
Evidence codes: IBA biological aspect of ancestor; IDA direct assay; IEA electronic annotation; IGI genetic interaction; IMP mutant phenotype; ISO sequence orthology

Genes annotated directly (58):
- Aars1 (alanyl-tRNA synthetase 1): acts upstream of or within, IMP PMID:16906134
- Abcc8 (ATP-binding cassette, sub-family C member 8): acts upstream of or within, IMP PMID:17883401
- Agtpbp1 (ATP/GTP binding protein 1): acts upstream of or within, IGI with Cacna1a PMID:10630211 | involved in, IMP PMID:11884758
- Atp1a3 (ATPase, Na+/K+ transporting, alpha 3 polypeptide): acts upstream of or within, IMP PMID:23652595; IMP PMID:25523819
- Atxn2 (ataxin 2): acts upstream of or within, IMP PMID:10973246
- Borcs7 (BLOC-1 related complex subunit 7): acts upstream of or within, IMP PMID:30067980
- Cacna1a (calcium channel, voltage-dependent, P/Q type, alpha 1A subunit): acts upstream of or within, IGI with Agtpbp1 PMID:10630211; IMP PMID:11344116
- Cfh (complement component factor h): acts upstream of or within, IMP PMID:29070671
- Chrna1 (cholinergic receptor nicotinic alpha 1 subunit): involved in, IEA; ISO
- Cntnap1 (contactin associated protein-like 1): involved in, IMP PMID:28370195
- Cntnap2 (contactin associated protein-like 2): involved in, IMP PMID:28370195; IMP PMID:31391512
- Comp (cartilage oligomeric matrix protein): acts upstream of or within, IMP PMID:24312420
- Dctn1 (dynactin 1): involved in, IEA; ISO
- Ednra (endothelin receptor type A): involved in, IMP PMID:19017795
- Elp6 (elongator acetyltransferase complex subunit 6): acts upstream of or within, IMP PMID:30097576; IMP PMID:35698786
- Fgf12 (fibroblast growth factor 12): acts upstream of or within, IGI with Fgf14 PMID:17678857
- Fgf14 (fibroblast growth factor 14): acts upstream of or within, IGI with Fgf12 PMID:17678857
- Filip1 (filamin A interacting protein 1): acts upstream of or within, IMP PMID:39961470
- Fkrp (fukutin related protein): acts upstream of or within, IMP PMID:23591631; IDA PMID:23817215; IGI with Large1 PMID:24635668; IMP PMID:26574668; 3 more
- Fmc1 (formation of mitochondrial complex V assembly factor 1): acts upstream of or within, IMP PMID:29371327
- Gba1 (glucosylceramidase beta 1): acts upstream of or within, IMP PMID:18346921
- Glra1 (glycine receptor, alpha 1 subunit): acts upstream of or within, IMP PMID:17114051; IMP PMID:9087981
- Glrb (glycine receptor, beta subunit): acts upstream of or within, IMP PMID:10651857; IMP PMID:8635460; IMP PMID:9087981
- Gmppa (GDP-mannose pyrophosphorylase A): acts upstream of or within, IMP PMID:33755596
- Grin1 (glutamate receptor, ionotropic, NMDA1 (zeta 1)): acts upstream of or within, IMP PMID:8313466
- Hexb (hexosaminidase B): acts upstream of or within, IMP PMID:10021458; IMP PMID:7550345; IMP PMID:9584189
- Hoxa1 (homeobox A1): involved in, ISO
- Hoxc10 (homeobox C10): acts upstream of or within, IGI with Hoxd10 PMID:18065432
- Hoxd10 (homeobox D10): acts upstream of or within, IGI with Hoxc10 PMID:18065432
- Icmt (isoprenylcysteine carboxyl methyltransferase): acts upstream of or within, IGI with Zmpste24 PMID:23686339
- Ighmbp2 (immunoglobulin mu DNA binding protein 2): acts upstream of or within, IMP PMID:15888478
- Kcna1 (potassium voltage-gated channel, shaker-related subfamily, member 1): involved in, IMP PMID:9736643; IEA; ISO
- Kcnab2 (potassium voltage-gated channel, shaker-related subfamily, beta member 2): involved in, IMP PMID:11825900
- Kcnj8 (potassium inwardly-rectifying channel, subfamily J, member 8): acts upstream of or within, IMP PMID:17883401
- Kcnq1 (potassium voltage-gated channel, subfamily Q, member 1): involved in, IMP PMID:20368164
- Large1 (LARGE xylosyl- and glucuronyltransferase 1): acts upstream of or within, IGI with Fkrp PMID:24635668
- Lonrf2 (LON peptidase N-terminal domain and ring finger 2): acts upstream of or within, IMP (occurs in cerebellum) PMID:37474791
- Mdga2 (MAM domain containing glycosylphosphatidylinositol anchor 2): acts upstream of or within, IMP PMID:29518482; IMP PMID:30213953
- Mecp2 (methyl CpG binding protein 2): acts upstream of or within, IMP PMID:16199017; IMP PMID:16467389
- Mfsd8 (major facilitator superfamily domain containing 8): acts upstream of or within, IDA PMID:35025759; IMP PMID:35025759
- Mycbp2 (MYC binding protein 2, E3 ubiquitin protein ligase): involved in, IMP PMID:17901218
- Opa3 (optic atrophy 3): acts upstream of or within, IMP PMID:18222992 | involved in, IBA
- Pex5 (peroxisomal biogenesis factor 5): acts upstream of or within, IMP PMID:9288097
- Pmp22 (peripheral myelin protein 22): acts upstream of or within, IMP PMID:12359155
- Pomk (protein-O-mannose kinase): acts upstream of or within, IMP PMID:21746835
- Rac3 (Rac family small GTPase 3): acts upstream of or within, IMP PMID:15964829
- Rogdi (rogdi homolog): acts upstream of or within, IMP PMID:38172607
- Selenon (selenoprotein N): acts upstream of or within, IMP PMID:32661288
- Slco1b2 (solute carrier organic anion transporter family, member 1b2): acts upstream of or within, IMP PMID:29337310
- Spart (spartin): acts upstream of or within, IMP PMID:22619377
- Spg21 (SPG21, maspardin): acts upstream of or within, IMP PMID:26978163
- Sptbn4 (spectrin beta, non-erythrocytic 4): acts upstream of or within, IMP PMID:20962009
- Stra6 (stimulated by retinoic acid gene 6): involved in, ISO
- Uba5 (ubiquitin-like modifier activating enzyme 5): involved in, IEA; ISO
- Uchl1 (ubiquitin carboxy-terminal hydrolase L1): acts upstream of or within, IMP PMID:3340629; IMP PMID:7555927
- Vps13a (vacuolar protein sorting 13A): acts upstream of or within, IMP PMID:26921443
- Washc4 (WASH complex subunit 4): acts upstream of or within, IMP PMID:33749590
- Zmpste24 (zinc metallopeptidase, STE24): acts upstream of or within, IMP PMID:11923874; IGI with Icmt PMID:23686339

Further genes annotated to more specific terms (154):
Abl1, Abl2, Abr, Adarb1, Adcy5, Adora2a, Adrb2, Aldh1a3, Ankfn1, Ap1s2, Aph1b, Aph1c, Aplp2, App, Ascl1, Atp2b2, Atp8a2, Bace1, Bcr, Bloc1s4, Ca3, Camk2b, Camta1, Ccdc78, Cdh23,
Chd8, Chrnb1, Chrnd, Chrne, Chrng, Clic5, Cln3, Cln8, Clrn1, Comt, Csmd1, Ctnna2, Cwh43, Dbn1, Ddit3, Dlg4, Dmpk, Drd2, Drd3, Drd4, Dvl1, Eef2, Ei24, Fabp7, Foxs1,
Fxn, Gaa, Gabrb3, Gbx1, Gch1, Get1, Gigyf2, Gm2a, Gpr88, Grid2, Grin2a, Grin2b, Grin2c, Grin2d, Grin3a, Herc1, Hexa, Hipk2, Hmx3, Homer1, Hsp90aa1, Igdcc3, Iglon5, Itpr1, Jph3,
Jph4, Jsrp1, Kcnh1, Kcnma1, Map1a, Mb, Mdga1, Mtor, Myh10, Myh14, Myh3, Myh7, Myh8, Myo7a, Nbn, Nefl, Neurog1, Nkx6-2, Nlgn2, Nlgn3, Npas1, Npas3, Npr2, Nr4a3, Nrxn1,
Otof, Pafah1b1, Pcdh15, Pde8b, Penk, Pnkd, Pou4f1, Pou4f2, Pou4f3, Prkn, Prrt2, Psap, Pten, Ptprq, Rbfox1, Rbfox2, Rcsd1, Rest, Rnf170, Scn1a, Shank1, Shank3, Slc1a3, Slc6a3, Slitrk6,
Slurp1, Sox2, Spr, Stac, Stac2, Stac3, Synm, Tcap, Tcf15, Tifab, Tmem150c, Tnnc1, Tnnc2, Tnni1, Tnni2, Tnni3, Tnnt1, Tnnt3, Tnr, Tpp1, Tshz3, Tuba1a, Ucn, Ush1c, Ush1g,
Vps35, Vps54, Vti1a, Zfp212

GO term: neuromuscular process
Any process pertaining to the functions of the nervous and muscular systems of an organism.
Identifier: GO:0050905
Synonyms: neuromotor process; neuromuscular physiological process
Parent terms: is a nervous system process
Child terms with annotated genes: startle response (43); musculoskeletal movement (50); neuromuscular process controlling posture (22); neuromuscular process controlling balance (74)
